Gene list: GOBP_METANEPHROS_MORPHOGENESIS
Species: Homo sapiens
Database: MSigDB 2026.2.Hs, GO biological process
Description: metanephros morphogenesis
Exact source: GO:0003338

Members (25):
SMO, WNT7B, SIX2, FOXJ1, PKD1, BASP1, SOX9, SOX8, LGR4, KIF26B, STAT1, LHX1, GDNF, SALL1, PAX8, AGTR2, PAX2, PKD2, BMP4, GREM1, WT1, LIF, CALB1, HES5, HES1
